Set: broad hallux
Species: Homo sapiens
Database: Harmonizome dataset HPO Gene-Disease Associations
Description: Visible increase in width of the hallux without an increase in the dorso-ventral dimension. (Human Phenotype Ontology, HP_0010055)
Link: http://compbio.charite.de/hpoweb/showterm?id=HP:0010055
Set type: phenotype
Association: gene-phenotype associations by mapping disease genes to disease phenotypes
Measurement: association by data aggregation

Genes (21):
- TWIST1 (twist family bHLH transcription factor 1)
- FGFR3 (fibroblast growth factor receptor 3)
- CREBBP (CREB binding lysine acetyltransferase)
- GDF5 (growth differentiation factor 5)
- NOG (noggin)
- NPR2 (natriuretic peptide receptor 2)
- EFNB1 (ephrin B1)
- FGF10 (fibroblast growth factor 10)
- SUMF1 (sulfatase modifying factor 1)
- UBE2A (ubiquitin conjugating enzyme E2 A)
- FLNA (filamin A)
- ABCC9 (ATP binding cassette subfamily C member 9)
- BMP2 (bone morphogenetic protein 2)
- EP300 (EP300 lysine acetyltransferase)
- FGFR2 (fibroblast growth factor receptor 2)
- MED12 (mediator complex subunit 12)
- GLI3 (GLI family zinc finger 3)
- FGFR1 (fibroblast growth factor receptor 1)
- SF3B4 (splicing factor 3b subunit 4)
- BMPR1B (bone morphogenetic protein receptor type 1B)
- NAA10 (N-alpha-acetyltransferase 10, NatA catalytic subunit)
